Organism: Homo sapiens
Source: ChEA3, ARCHS4 co-expression library
Content: the 300 genes whose expression follows the factor's most closely across public RNA-seq samples

Co-expressed genes (300):
U2AF2, ZNF598, PRRC2A, CAPN15, INTS1, SCRIB, CLUH, MYBBP1A, PCNX3, ANAPC2, UPF1, MTA1, NACC1, TRIM28, TMEM259, KMT2B, SYMPK, DAZAP1, PRR12, SNRNP70, GCN1, SRRT, NELFB, CHERP, PRKCSH,
SCAF1, ATAD3A, HCFC1, TAOK2, FBXL19, PRPF19, EIF4G1, ERF, SF3A2, CPSF1, VARS1, FBRSL1, HNRNPL, ZNF512B, RECQL4, ARFGAP1, TELO2, REXO1, SMG5, CIC, DUS1L, NDOR1, LMNB2, ILF3, RAI1,
PPP6R1, DHX37, ZMIZ2, ACIN1, MAZ, SBF1, PES1, KDM5C, INPPL1, RAVER1, SF1, INCENP, NEURL4, HNRNPUL1, STRN4, SRRM2, NCOR2, SEC16A, BAG6, KMT2D, PRRC2B, SUPT6H, FBRS, SETD1A, GIGYF1,
DDX54, PKD1P1, PIEZO1, EEF2, ATXN2L, LENG8, POLRMT, ZDHHC8, CLASRP, MOGS, DCAF15, NOC2L, CEP170B, BOP1, ARHGDIA, CSNK1G2, NCLN, SRCAP, PTPN23, SART1, DVL1, RANGAP1, PHRF1, UBTF, ANKRD52,
ZNF865, SENP3, MTA2, POM121, CAD, ATP13A1, ZC3H7B, PPP1R12C, KLF16, CARM1, POLD1, TNRC18, SLC4A2, LONP1, RNF40, TRAF7, MLLT1, IRAK1, CHTF18, DDX11, PKN3, FUS, ATXN7L3, HDGF, PPP1R9B,
ATN1, AP3D1, SSRP1, GATAD2A, THOP1, PRPF8, RAB35, DOT1L, TTLL12, TNPO2, NOP9, REPIN1, HIRA, GTF3C1, INO80E, EIF3B, WDR81, GANAB, POLE, BTBD2, LARP1, CIZ1, ATAD3B, CENPB, WDR5,
ENTR1, OGFR, CNOT3, DNM2, PKN1, CCAR2, PLXNB2, ACAP3, CPSF7, AKT1S1, SF3A1, GIT1, TCF3, SMARCA4, HNRNPAB, MINK1, XAB2, MAPK8IP3, TRRAP, PABPC4, RCC2, PSMD3, SREBF2, MARK2, WIZ,
ZNF768, EDC4, ZNF787, AKT1, STK11, IRF2BP1, TAF15, UBA1, MBD3, BLTP2, KLHL17, IPO4, NOL6, USP19, PELP1, CLCN7, SLC25A10, CSNK1D, TAF1C, LMNB1, MDC1, ZNF777, PBX2, LMF2, NUP210,
TSSK5P, SZRD1, ZDHHC19, GNB2, KIFC1, TBC1D9B, CHD4, SH3GLB2, UBALD1, SLC2A4RG, USP5, LRFN4, SH3GL1, BCL9L, RHOT2, RPS6KA4, MED25, GSK3A, SBNO2, HSF1, YBX1, CHD3, ITPR3, TRBV6-5, MEN1,
TRAF4, SDF4, SF3B2, MAFK, TONSL, LRRC59, EIF3C, UBE2M, KLC2, FASN, RPTOR, GAK, ABL1, ZNF282, RABL6, HUWE1, SKI, SLC7A1, NOP14, ULK1, PTPA, PLEC, DHX38, MLLT6, PLCG1,
PDCD11, SREBF1, UBQLN4, GLYR1, ALYREF, HNRNPUL2-BSCL2, SEPTIN9, PABPN1, MYBL2, KHSRP, ACTN4, SNRNP200, INF2, PPAN-P2RY11, FSCN1, FAM193B, TSC2, PITPNM1, ZMYND19, QSOX2, EIF5A, TYK2, CABIN1, DHX34, PLCB3,
POLR1A, SKIC2, SH3BP5L, NUP188, SYNGAP1, KPNB1, MYH9, LAMA5, PLEKHM2, LRRC45, LZTS2, ARHGEF2, H2AX, ELOCP4, NMTRS-TGA3-1, IGHD1-1, IGHD1-14, IGHD1-20, IGHD1-26, IGHD1-7, IGHD1OR15-1A, IGHD1OR15-1B, IGHD2-21, IGHD4-11, IGHD4-17

Transcription factor: SNAPC4 (small nuclear RNA activating complex polypeptide 4)
